Disease: coronary restenosis
Species: Mus musculus
Database: Rat Genome Database disease ontology annotations
Description: Recurrent narrowing or constriction of a coronary artery following surgical procedures performed to alleviate a prior obstruction.
Identifier: DOID:4247
Synonyms: coronary restenoses
Parent terms: is a coronary stenosis
Evidence codes: IDA direct assay; ISO sequence orthology; TAS traceable author statement

Genes annotated directly (23):
- Ace (angiotensin I converting enzyme): ISO from CTD PMID:9236417
- Adipoq (adiponectin, C1Q and collagen domain containing): ISO from CTD PMID:12138120
- Ahsp (alpha hemoglobin stabilizing protein): ISO PMID:35144391
- Bche (butyrylcholinesterase): susceptibility, ISO PMID:17275003
- Cdh13 (cadherin 13): ISO PMID:12376824
- Cxcl10 (C-X-C motif chemokine ligand 10): ISO PMID:14578618
- Cxcr3 (C-X-C motif chemokine receptor 3): ISO PMID:14578618
- F2r (coagulation factor II thrombin receptor): TAS PMID:14529396
- Hmox1 (heme oxygenase 1): ISO PMID:14529548 | susceptibility, ISO PMID:16020495
- Itgb2 (integrin beta 2): ISO PMID:11703955
- Lox (lysyl oxidase): ISO PMID:15218472
- Mapk1 (mitogen-activated protein kinase 1): ISO PMID:15583728
- Mbl2 (mannose-binding lectin (protein C) 2): susceptibility, ISO PMID:15790942
- Mmp3 (matrix metallopeptidase 3): ISO from CTD PMID:8662692
- Mmp7 (matrix metallopeptidase 7): treatment, ISO PMID:21139058
- Mthfr (methylenetetrahydrofolate reductase): ISO from CTD PMID:16489563
- Myc (Myc proto-oncogene, bHLH transcription factor): treatment, ISO PMID:7955204
- Npy5r (neuropeptide Y receptor Y5): ISO PMID:12689918
- Oaz1 (ornithine decarboxylase antizyme 1): susceptibility, ISO PMID:17761941
- Spp1 (secreted phosphoprotein 1): IDA PMID:12114325; ISO PMID:16373617
- Tnf (tumor necrosis factor): ISO from CTD PMID:16319143; ISO PMID:16319143
- Trp53 (transformation related protein 53): ISO PMID:14740296
- Ucp3 (uncoupling protein 3 (mitochondrial, proton carrier)): susceptibility, ISO PMID:17786284
